Organism: Homo sapiens
Source: Enrichr library Rummagene signatures
Set type: gene sets mined from supplementary tables of open-access papers
Resource: https://rummagene.com/

Labelled up (10):
SNTB1 DKK4 SLC1A5 SMYD3 SPRY2 BMP4 PITX1 ZNF511 TTC9 PPP2R2C

Gene list: PMC9279158-41588 2022 1100 MOESM3 ESM.xlsx-Supplementary Table 4-Watanabe KRAS UP
Study: PMC9279158
